cell death in response to hydrogen peroxide
Homo sapiens, miEAA, miRPathDB GO Biological process mature

microRNAs (8):
hsa-miR-27a-3p hsa-miR-621 hsa-miR-1180-3p hsa-miR-27b-3p hsa-miR-199a-3p hsa-miR-26a-5p hsa-miR-1179 hsa-miR-222-3p
